Phenotype: abnormal hydrogen peroxide catabolism
Species: Schizosaccharomyces pombe
Database: PomBase single-locus phenotype annotations
Description: A cellular process phenotype in which the chemical breakdown of hydrogen peroxide is abnormal.
Identifier: FYPO:0003229
Synonyms: abnormal H2O2 catabolic process; abnormal H2O2 catabolism; abnormal hydrogen peroxide catabolic process
Parent terms: is a abnormal metabolic process

Genes whose perturbation gives this phenotype (1):
- ctt1 (catalase A): ctt1delta (deletion, Substance quantification) PMID:24521463
